# ZNF431 (zinc finger protein 431)

Organism: Homo sapiens
Source: ChEA3 tissue library, osteoblast
Content: genes co-expressed with the factor in samples of this tissue

Co-expressed genes (300):
CAPS2, ZNF26, ZNF611, ALOX12P2, ZNF471, AKR1B15, STK33, RPAP2, FAM228B, C4BPB, ZNF382, ZNF670-ZNF695, ATP9B, ZNF766, RDH16, POTEC, ACSM2A, UNC80, ODF2L, TOGARAM2, GALR1, CCDC122, ATXN3, IGSF6, ITK,
LRRC74B, CCDC30, ZNF483, FGF13, CCDC125, TMEM236, ZNF445, YBX1P7, NOPCHAP1, RP11-124L9.2, MYORG, CTCFL, AC008072.1, PCBD2, PDE6A, AL023806.1, HTN1, MYH7B, IGFL4, RP11-526A4.1, GADL1, KLRD1, HCAR1, HLA-DQA1, FRK,
KIAA2012, ZNF527, RP11-346C16.6, ZNF675, ZNF430, TMPRSS4, PLEKHD1, MRPS17P1, MYLK3, CYB5R5, REL, RP11-719K4.7, FAM47E, ZNF891, FBXO15, ADGRE2, HELB, NCMAP, APOL4, OLA1P3, CSMD3, ZNF383, RP1-76C18.1, NPAP1, DNAJC19P6,
ZNF19, ADGRF1, TMC2, FAM227A, EYS, CFAP69, ANKRD36BP2, RP11-1023L17.2, ZNF519, DCDC1, ATP10B, GRHL2, ZNF713, PRDM7, SLFN12L, RP11-169L17.3, NOX5, ANXA13, GOLGA2P5, PLIN5, ACOXL, ZNF273, MGAT4C, CFAP221, CFAP107,
FTO, ZNF385C, TCEANC, AC109344.1, TAC4, NDUFB9P1, RP11-188P8.3, WDPCP, ABO, KCNB1, SLC28A2, AL596220.1, UBE2Q2P2, ASB4, GTF2IRD2, LINC02898, ADGRD2, FAM186A, FAM135B, SEC14L6, MIPOL1, ZBP1, RP11-452D2.2, HTN3, PTPN7,
RP11-455G16.1, ZNF429, OPRD1, SLC35E3, HTRA4, LILRB4, RP11-307A17.2, TPH2, ABCB5, PATE4, INSL6, IQCF3, KCNV1, E2F3P2, DPY19L2P2, MYO15A, MPV17L, RGR, LY9, ERVW-1, USP8, DIPK2B, LRRC57, RP11-823P9.3, RP1-85D24.3,
EFCAB12, SPN, TMEM212, ADGRG2, RP11-111M22.2, BLOC1S6, PCDHA4, FCRL5, EFCAB3, TEX9, CYP3A5, GUSBP2, RP11-536C10.3, KIR3DX1, HMGN1P12, NWD1, MUC5B, AGBL1, HNRNPA1P54, SLC6A2, NCKAP1L, PPP5D1P, CTD-2554C21.2, NUGGC, AGO3,
ZNF546, CCL16, STK31, IGKV1-33, RP11-116O11.2, CTD-2311M21.2, MTRFR, NLRC3, IYD, EPPIN, SRGAP3, SIDT1, ZNF554, SLC14A2, SACK1F, KIAA1328, GRM6, RORC, TTYH1, SYT17, GABPB2, LIN28A, FAM241A, B4GALNT2, RP11-749H20.3,
CD6, ZNF7, OPHN1, ANKLE1, STRC, FAM153B, CTD-2110K23.1, ZNF233, FSIP2, ZNF200, NOS1, AGO1, KPNA5, SMAD2, CATSPERG, CYB5R4, TMEM213, ZNF571, ZNF562, SPINK9, NIBAN3, RP11-308D16.2, OR7D2, FYB2, NEDD4,
RP3-492P14.2, ADH4, LSM3P2, SLC25A45, IGHVII-20-3, ZBTB8B, CFTR, SSTR2, C12orf76, RP4-682E18.1, REDIC1, CATSPER2, LPAL2, DNAH6, KRT18P1, SLC6A20, F2RL3, PARP15, TMEM182, RP11-221H10.1, RP11-74M13.4, CYP4A11, SULT1B1, ZKSCAN3, HBM,
RNF125, SLC44A3-AS1, NUBPL, MCF2L2, RP5-1000K24.2, CHP2, NMNAT1, SLC24A4, RP11-153I24.5, FER1L5, RSU1P2, PTGR2, ZDHHC15, ALDH8A1, ASPA, COX5BP3, RPL21P122, ZBTB25, RP11-124D2.7, PIK3C2G, GRAMD4P3, RP11-386I23.1, RP11-398A8.1, ZNF506, TNFRSF9,
RASEF, ETFBKMT, INTU, MTARC1, SLC27A5, KCNG4, CDH7, LST1, ZNF774, NPFFR1, MYO1G, METTL8, KIF6, ZNF347, FAM9B, CFAP97D1, ZNF169, MTCO1P4, RP11-399F4.1, RP4-717M23.2, RBFOX3, NAT8B, ZNF493, CYP1A2, GAB2
